Organism: Sus scrofa
Source: Gene Ontology annotations
Aspect: biological process
Evidence codes: IEA electronic annotation; ISS sequence or structural similarity

Genes annotated directly (1):
- PRKAA1 (protein kinase AMP-activated catalytic subunit alpha 1): involved in, IEA; ISS

Genes annotated directly: involved in, IEA (9):
PDE3B, ACACB, INS, ENDOU, ADRA2A, CIDEC, TNF, APOC3, CIDEA

Further genes annotated to more specific terms (2):
PLIN1, PAK4

GO term: negative regulation of lipid catabolic process
Any process that stops, prevents, or reduces the frequency, rate or extent of the chemical reactions and pathways resulting in the breakdown of lipids.
Identifier: GO:0050995
Synonyms: down regulation of lipid catabolic process; down-regulation of lipid catabolic process; downregulation of lipid catabolic process; negative regulation of lipid breakdown; negative regulation of lipid catabolism; negative regulation of lipid degradation
Parent terms: is a negative regulation of catabolic process; is a negative regulation of lipid metabolic process; is a regulation of lipid catabolic process
Regulates: negatively regulates lipid catabolic process
Child terms with annotated genes: negative regulation of triglyceride catabolic process (3); negative regulation of fatty acid beta-oxidation (1)
